Gene set: Liver cyst
Species: Homo sapiens
Database: Enrichr library DisGeNET
Set type: genes associated with a disease
Resource: https://www.disgenet.org

Genes (22):
- CXCR2 (C-X-C motif chemokine receptor 2)
- PKHD1 (PKHD1 ciliary IPT domain containing fibrocystin/polyductin)
- NOTCH2 (notch receptor 2)
- BRD2 (bromodomain containing 2)
- PKD2 (polycystin 2, transient receptor potential cation channel)
- NPHP3 (nephrocystin 3)
- CDC25A (cell division cycle 25A)
- WDR19 (WD repeat domain 19)
- IFT122 (intraflagellar transport 122)
- SCT (secretin)
- OFD1 (OFD1 centriole and centriolar satellite protein)
- KRT19 (keratin 19)
- MIR15A (microRNA 15a)
- PCNA (proliferating cell nuclear antigen)
- SEC63 (SEC63 protein translocation regulator)
- PRKCSH (PRKCSH beta subunit of glucosidase II)
- CXCL8 (C-X-C motif chemokine ligand 8)
- SST (somatostatin)
- GANAB (glucosidase II alpha subunit)
- ACE (angiotensin I converting enzyme)
- PKD1 (polycystin 1, transient receptor potential channel interacting)
- DZIP1L (DAZ interacting zinc finger protein 1 like)
